Transcription factor: ZNF160 (zinc finger protein 160)
Species: Homo sapiens
Database: ChEA3, GTEx co-expression library
Content: the 300 genes whose expression follows the factor's most closely across GTEx samples

Co-expressed genes (300):
MED12, PRPF3, AHSA2P, RBM39, MAN2C1, HNRNPH1, GATAD1, RBM6, RBM5, SF3B1, ALG13, PSMA3-AS1, ASXL1, NKTR, WDR27, FAM111A, ZNF354B, NPHP3, TAF1C, DDX39B, CLK2, DDX5, FLT4, CLK1, ZNF266,
CCNL2, SRSF5, TTC14, CEP95, ODF2L, DMTF1, AKAP17A, POLI, OGT, MSANTD2, FUBP1, METTL3, ACIN1, MYO15B, ZNF76, METTL17, PNN, SRSF1, ABCD4, SETDB2, ACCS, PNISR, ARGLU1, SENP6, FNBP4,
HDAC7, ZNF559, DDX17, SETD5, CREBZF, PLA2G6, ZNF875, PHF3, PHF11, SRSF11, ZNF75D, ZNF548, ZNF347, ZNF83, SCARF1, PPP6R3, RBM19, LUC7L, PAN3, HNRNPA3, PCED1A, SRSF4, MDM4, IL15, MTR,
GFOD3P, ZNF577, POFUT2, NEAT1, ZNF226, ZBED5, ZNF345, SH3BP5-AS1, NHLRC3, ZNF451, LENG8, ZNF841, ZMYM6, E2F5, TTC17, ZNF518A, POP7, RBM25, EPOR, TTLL3, LRP5L, FAM193B, PAXBP1, SREK1, SRRM2,
ZNF676, TMEM138, ZNF558, APBB3, ZNF136, LUC7L2, KLHL14, FAM76B, WDR33, WDR11, HEMK1, CHKB, ENOSF1, UBA7, WSB1, EOLA2-DT, TIA1, SEMA3D, SHE, INTS3, THOC1, IRF3, SRSF2, MRNIP, KHDC4,
PRP4K, DNAJC7, KAT2A, RGL3, EXOC3L1, RSRC2, N4BP2L2, PAN2, EMC4, POLG2, NFATC4, TNS2, RBMX, TPRG1L, PLVAP, ZNF514, TMEM259, CCDC50, GDE1, TMEM147-AS1, HNRNPH3, MALAT1, IKBKB, MICA, BAZ2A,
TNFRSF14, SLC12A4, NPIPB5, PCGF3, SRSF7, MTF2, MOV10, ZNF384, GGA2, LZTS2, CENPC, RGL2, ANKRD10, POGZ, CEP44, PCMT1, ARRDC3, GSK3A, NR5A1, CCNL1, MAML1, GOLGA8M, TMEM198B, CYYR1, PI4KB,
U2SURP, VTA1, ZNF43, MLH3, WDR73, LCMT1, ZNF207, LY6S-AS1, ZNF736, TIAL1, ZNF496, SIN3B, DELE1, USP40, EFCAB13, PML, ZNF12, UHRF2, YJU2B, NCBP2AS2, LAGE3, ZKSCAN8, VSTM4, FARSA, ZNF512,
PIBF1, STX16, TAF13, WDR86, CCNT2, STUB1, DENND6A, SF1, RXRB, ZNF783, SEMA6A-AS1, ZNF140, EXD3, WDR6, ANAPC4, ZNF117, RAG1, NACC1, TMEM250, CCAR1, PIGX, NXF1, NOD1, CHD6, MON1A,
WSB2, PPWD1, GOLGA8A, YKT6, ZNF449, ARHGAP29, STAB1, CCM2L, PHYKPL, LSM8, ZNF700, PHACTR2, RSRP1, RPL32P3, TENT2, SRRM1, ZBTB25, SRSF6, RHOT2, TMEM255B, SLFN11, TXNL4A, LIN7B, FBXO45, LAMB2,
SALL4, ROBO4, ZC3H11A, DPH7, MYCT1, PARP11, ENGASE, ZNF182, BCLAF1, TRIM52, INPPL1, ZNF251, DDA1, LINC01473, SGSH, TBCD, ARMCX4, TTC1, ADCY4, CREB3L2, SNX1, CRKL, PEX11B, THAP9-AS1, DVL3,
TRUB2, C2CD2, UBL4A, ZNF90, SENP7, L3MBTL3, LINC01537, ZMYM5, PARP10, RNF213, GSDMD, NEK9, DOHH, TTC28, TCF7L1, BST2, SPG7, SPRYD7, TSHZ2, ZMAT2, AGAP6, UNK, PRTG, ZFC3H1, GSAP
